ZNF687 (zinc finger protein 687)
Homo sapiens, ChIP-Atlas target genes

Method: ChIP-seq peaks within 1 kb of the transcription start site, averaged over public experiments; at most 1,000 genes are listed

Genes ranked by mean peak score (1000):
UTP11, TMED1, TEX14, RAD51C, VPS29, RAD9B, DHX40, HEMK2, RANBP2, CDIP1, LEMD3, EBAG9, EIF3B, RRP1B, HSF2BP, CASC3, C9orf85, ABHD17B, MRPL53, PCNX4, TARBP2, ZFYVE27, RBM28, TXLNA, RPL31,
ABCA3, TRIM44, TMEM186, PMM2, SNF8, UBE2Q1, RFC1, TCFL5, NOC3L, C10orf88, DHDDS, NSUN5, NPRL2, CYB561D2, IMPDH2, CTR9, WDR89, KDM3A, PMS2, AIMP2, NHLRC1, RBM18, MRRF, LMCD1, OXSM,
NGLY1, ATP5MC2, RAD50, LUC7L, ZCCHC7, ALKBH2, EXO5, CMTR2, DNAJC11, USP37, TMEM248, CNOT9, NDUFAF5, ESF1, GATAD2A, RAMAC, SFT2D2, SPG11, ZNF473, VRK3, XRRA1, SPCS2, KATNA1, THUMPD3, EVI5,
DR1, AGPS, TCAIM, CHMP3, MANBAL, TOLLIP, MRPL3, KHSRP, SLC7A6OS, PRMT7, BCL7B, PRMT9, KAT5, TRMO, IARS1, EEA1, RHBDD1, URGCP, UBE2D4, TUBD1, RPS6KB1, SLC3A2, VMP1, PTRH2, SEH1L,
UBR4, LTV1, IP6K1, PNPT1, ASNSD1, ASDURF, PNPO, RAE1, PTDSS1, MTERF3, B3GAT3, LENG8, NADK2, IKZF3, HLTF, PSMD9, HPD, TSLIG1, TOMM34, RBBP4, RIOK2, EEF2K, CHCHD1, COPS6, C18orf32,
LARP1, CIMIP6, PPP1R3D, FAM217B, MLH3, TMEM268, CDC42, VTA1, POLE4, NMBR, COPS7A, MTHFD1, TMEM106B, ACAD9, VRK2, ESYT3, HMGB1, TCERG1, AKR1A1, SCAPER, USPL1, CEP295, RSPH3, RABGGTA, PSTK,
GCFC2, GNL2, LZTR1, R3HDM2, WTAP, SOD2, ZNF248, DIABLO, ANKAR, USP14, TBC1D15, RC3H2, NME6, MIS18BP1, FAM227B, DTWD1, FANCL, GTF3C3, RPS13, SUGP2, ARMC6, PMVK, PPAN-P2RY11, PPAN, CCDC107,
TMEM14A, KIAA1958, HSDL2-AS1, XKR7, AIP, XKR9, LACTB2, PC, CACYBP, FIGNL1, USP4, IQSEC3, RPSA, NPAS4, PEDS1-UBE2V1, PEDS1, PPP1R3C, WDR74, CNTRL, C5, ABCF1, DDX19B, MSL2, ARFGAP3, NOP14,
GRK4, RPS26, TDRKH, THUMPD2, STK25, L3HYPDH, JKAMP, PSMD7, WDR35, UQCC1, CCDC34, C2orf42, OSCP1, ZBTB35, WDR36, EYA3, ZNF644, WNT2B, KIF2A, DTD2, ZSWIM7, TTC19, OLA1, IFT88, DCPS,
TWNK, MRPL43, SLC9B1, MOB4, KIFC1, ESCO1, SGTA, GTF3C6, MRPL33, TIMM21, FBXO15, ZFP69B, ANO10, ABHD5, MFAP3, FAM114A2, NOL11, MAPK8, ARLN, C5orf15, CCNB1, TIGD6, HMGXB3, ALG8, E2F6,
TTPAL, CCDC117, BMS1, PTPN2, PPT1, RAB4A, DNA2, RNF130, TRA2B, LDHA, SAYSD1, HSPA9, HBS1L, AP3S2, MTMR2, NUBP1, EXD1, CHP1, SNRPD1, SLC60A2, CDK5RAP3, MAP2K2, EPHX2, ARPP19, LAMP1,
MTF2, TBC1D13, GTF3A, CCDC83, GDI2, DDX56, UBE2V2, HDDC2, PMPCB, SLC44A1, PGK1, TXNIP, MRTO4, EMC1, YTHDC2, EEF1AKMT1, RSL24D1, SHQ1, NRDE2, ESD, CLN5, NCOA3, PBRM1, GNL3, TUBGCP3,
GTF2H2C, HNRNPF, ZNF628, PTP4A2, SMIM26, EFCAB13, NOB1, PUM2, C5orf63, ATP5MF-PTCD1, ATP5MF, CCDC66, C5orf24, NARS2, C6orf89, TIGD1, EIF4E2, MXD1, DDX42, CCDC47, APMAP, UBE2G2, TRIP4, SULT6B1, CEBPZOS,
MALSU1, GTF2H2C_2, THNSL1, PLEKHM3, POGK, ICE2, DYNLRB2, MRPL20, PPP4R2, EIF4EBP3, LUC7L3, MESP1, NDUFA12, NEK3, MFF, RAB3GAP2, C1QBP, LOC112694756, MRPL27, EME1, SLC25A21, FBXO10, ATIC, ATP5F1E, ZC3H8,
FOXRED2, AK2, CNOT2, CDC16, HINFP, AKAP10, FILIP1L, RPA2, TOMM20, DLD, MRPL48, AVPI1, TMEM109, BCL7C, PSME3, CNPY3, DNAH14, CDC73, MANEA, FBXO42, TOP1, RBM34, LCLAT1, PSMD3, STEAP1,
MGA, HNF4G, PSMD14, SECISBP2, SEC61A1, FAABTP, CERS6, TNKS2, BLOC1S6, SEC24A, UCP2, DCLRE1C, ZSCAN5A, C15orf40, NAPEPLD, EBPL, DPY30, CCDC125, STXBP2, SLC25A51, SLC25A36, LATS1, CRCP, THADA, RIOK1,
CAGE1, NTSR2, GPCPD1, ASPH, RRN3, YEATS4, SPOP, HDAC4, NAA20, PPM1G, GGACT, RAD9A, NME1-NME2, NME1, MESP2, DDX1, POLI, DRG2, SLC25A13, TTC9C, HNRNPUL2, ENO1, CDC37L1, ATR, ZNF331,
WDR33, CPQ, CCNL1, AATF, ODC1, HMGN3, PPA1, MTHFS, OPA1, PGRMC2, HEXA, GALK2, ERLIN1, UBAP2L, LTAP1, FAM151B, VDAC3, GTF2H2, MVK, SMDT1, ZDHHC21, RNASEH1, MRPS35, MTR, DIMT1,
ASCC1, ANAPC16, TIPIN, LRRC59, LIMA1, SLC17A5, STX18, MOGAT1, SDHAF3, NUDT15, PEX3, ADAT2, ZNF527, MYBBP1A, GINS1, FBXO4, RAB18, ZNF76, SUMF2, ZNF3, CFDP1, DDX50, EIF3CL, EIF3C, EIF2B3,
ZFR, RNF227, RNF145, PGAM5, NFYC, TRIM23, TRAPPC13, SHLD3, RUVBL1, ARID5B, OTULIN, TATDN1, NDUFB9, TRIM37, NOL7, TRPC4AP, TARS3, ARL2BP, EZR, ACBD6, HACD3, CDC5L, OSGEPL1, RPIA, SLX4IP,
POLR1B, COQ8A, SEC14L1, GCN1, NFX1, SMAD5, MORN2, DHX57, TPRA1, SNRPE, STARD9, ANKEF1, DNAJA2, ABCA5, PGGT1B, SLF2, FPGS, EIF2D, NANP, GTF3C4, DDX31, EPM2A, PSMA6, NET1, TRMT6,
MCM8, MIS12, DERL2, PET117, KAT14, HLCS, UQCRB, RAD52, ELOVL1, LDAH, GRPEL2, POT1, GOPC, ABCF3, ZNF593, C1orf232, SLC33A1, ZNF292, HUS1, GSR, HBQ1, RIOX2, GTF2IRD2B, EXOSC5, BCKDHA,
CLCC1, INPP1, STAU1, DDX27, CISD1, XRCC5, PHF3, BIRC3, EIF2AK1, DYRK3, PDE7A, STAT1, SGF29, SNRPB, MRPL38, FBXL5, DDX19A, CWC25, PDPR, RANBP3, FAM162A, MIX23, CSE1L, LRP2BP, ANKRD37,
SCFD1, ZNF280D, XPNPEP3, ST13, PPIH, CDK5RAP1, GMCL1, TEX10, ZNF783, SRSF1, UCHL5, RO60, TGOLN2, RMND5A, DENND6A, CAD, RBM12, CPNE1, COMMD1, CCT4, SCAP, MAPK6, UBE2D3, ZNF420, ITFG2,
MAX, SNRPG, DYRK4, DIS3L2, ASB8, RMP64, CC2D1A, BRME1, EZH1, XRN2, PPP1CB, ADK, HACL1, BTD, RFESD, MCM2, ZNF410, MRPS31, TBCB, POLR2I, WARS2, AHI1, ZNF510, HIKESHI, NXPE3,
MIPOL1, ATP6V0A1, NFU1, NEK9, CHGB, PAFAH1B2, RAB8A, GTF2F2, PA2G4, TSEN15, CCT2, TOMM40, AGGF1, TCF25, PAH, ANKRD36C, ZNF451, MAD2L1BP, TMA16, NUP62, IL4I1, ATF5, RPL37, KIAA1586, PRPF3,
AUNIP, CBFA2T2, THG1L, TM7SF3, CAMLG, NDUFC2-KCTD14, NDUFC2, TTI1, RPRD1B, SRP54, ZNF428, SKIDA1, SLC35B3, NUP93, PSMD5, CNTLN, COA7, CISD2, BBS5, SRSF10, XYLB, SRSF11, ZNF232, BECN1, RGS2,
MEAF6, CD320, TASOR, HIBCH, ETS2, CALD1, APPBP2, DYNLT4, KRIT1, BTBD19, BIRC2, ANKIB1, GPATCH8, TMX3, DCTN4, CCDC102B, SAR1B, OSTM1, HM13, ZBTB38, SRRM2, DRAM1, TOMM5, HAUS4, STT3B,
TINF2, NPM1, FBXL17, REX1BD, ACYP2, KCTD14, ELOVL3, DDX18, ISG20, EPB41L4B, VAPB, PTPN4, GABPB1, LAP3, HNRNPR, TBC1D7-LOC100130357, TBC1D7, CBR1, ALG1, POLG2, ITPRID2, G3BP2, GNPNAT1, FMR1, QTGAL,
MED23, MED31, C17orf100, SLC35A3, SPRYD4, ZNFX1, TMEM106C, LAMTOR5, UBE2D2, AMZ2, PIP4P1, EAPP, AFF4, PIK3R3, TAF13, POLR3B, ABLIM1, DUS3L, YTHDF1, HINT3, GORASP2, MET, PAAF1, COA4, C7orf25,
DCAF12, GOLGA5, ETNK1, PUF60, NXT1, FUCA2, BCAR3, PSMF1, CEP131, C3orf52, TTC28, GEMIN2, KANSL3, STX4, FGFBP3, DBI, C2orf76, RCBTB2, LAGE3, TCTN1, SLC30A5, WIPI2, TBC1D32, EML4, PPME1,
KHDRBS1, GTPBP8, C2CD3, VPS16, PCED1A, NCOA5, SDR39U1, NDUFAB1, ARHGAP35, PHF20, NBN, ERCC5, YTHDC1, ASCC3, NAA60, LOC100287896, LIPT2, HEATR3, CKLF-CMTM1, CKLF, GXYLT1, MCMDC2, DIXDC1, CBS, TAF1B,
ANKRD36, PPIF, GFPT1, SEPSECS, ARL17B, ARL17A, TJAP1, CCZ1B, UBE2S, RAB5IF, MARCHF8, KCNAB2, AARSD1, SF3A2, PLEKHJ1, SIL1, GFM1, CCDC7, TIMM9, KIAA0586, TMEM138, CYB561A3, BAG2, MRPL42, TULP3,
PPP4R3B, MPZL3, FAM161B, COQ6, UQCC2, EXOG, DNAJC6, WASHC4, CCDC91, TMEM216, ZNF781, ADAM17, FRG1, CCNDBP1, CFAP20, MAPKAPK3, CISH, MTLN, GNPDA2, RMND1, HILPDA, DCPH1, PRELID3B, TMEM116, ERP29,
CUL9, CENPS-CORT, CENPS, ZGPAT, ARFRP1, PON2, CPLX2, KPNA5, NUF2, NUDCD2, NNT, HMMR, ADI1, MRPS17, DNAAF8, ANKS3, TAF2, MTX2, FBL, UBE2N, NDUFAF6, CNOT10, DHRS4L2, BUD13, AAR2,
PWWP3A, CSTF1, AURKA, SRP19, RPL22L1, PRR3, HERC3, GNL1, DEPDC1B, NGRN, TNFRSF21, ARFGEF2, MRPL45, CHD1L, UNK, MDM4, PYURF, PIGY, RGCC, PABPN1, LACC1, CCDC122, GOLGA4, PHOSPHO2, CFAP210,
SUPT3H, SLC36A4, SEC14L4, ARB2A, CCDC146, NEK11, ASTE1, ZCCHC3, SLC12A2, TRMT11, STX16, MRTFB, UQCRQ, GDF9, CTSH, PIGF, CRIPT, VARS2, ATAT1, TMCO6, METTL5, MDN1, HMGA1, SRRT, PPFIA4,
HPS5, GTF2H1, TMEM263, STK4, CLK2, PGCKA1, ARG2, HECTD1, CCNJ, SPOPL, ORC4, MBD5, AARS2, NREP, PTGES3, ZNG1E, SAE1, CTSL, SNRPC, ZSCAN26, MBNL1, TRIM59, STEAP2, RIOX1, ICAM1,
TAOK2, DARS1, IFT38, FOXJ3, EDEM2, ZNF589, TIMELESS, NAGA, CC2D2B, PPAT, PAICS, NEK1, CRYZL2P-SEC16B, MATR3, LUC7L2, PHF14, H4C12, MTHFD2, ORC5, PIKFYVE, KANSL1L, FMC1-LUC7L2, FMC1, UTS2R, NAT10,
E2F5, SERPINA5, MFAP3L, LSM2, RPF2, STAT3, HARS2, HARS1, EFTUD2, DNAAF19, KCTD5, WWP2, DNAJB2, RBL1, MCM4, ROMO1, NFS1, ZNF337, RIC8B, SF3B6, RNF13, FAM228B, ZNF544, INTS4, SMAD2
